Gene list: sterol transport (GO:0015918)
Species: Drosophila melanogaster
Database: FlyEnrichr library GO Biological Process GeneRIF Predicted zscore
Set type: genes predicted for the term from their co-expression with genes already linked to it

Genes (90):
- 18w (18 wheeler)
- ab (abrupt)
- AGO1 (Argonaute-1)
- Antp (Antennapedia)
- ara (araucan)
- B-H1 (BarH1)
- Blimp-1 (Blimp-1)
- bou (boudin)
- bowl (brother of odd with entrails limited)
- btl (breathless)
- Cad96Ca (Cadherin 96Ca)
- comm (commissureless)
- crb (crumbs)
- Dad (Daughters against dpp)
- dally (division abnormally delayed)
- Delta (delta)
- Dlish (Dachs ligand with SH3s)
- Dll (Distal-less)
- Doc3 (Dorsocross3)
- dpp (decapentaplegic)
- drl (derailed)
- ds (dachsous)
- ed (echinoid)
- Egfr (Epidermal growth factor receptor)
- elB (elbow B)
- en (engrailed)
- esn (espinas)
- eyg (eyegone)
- Fas3 (Fasciclin 3)
- fj (four-jointed)
- ft (fat)
- fw (furrowed)
- fwe (flower)
- fz (frizzled)
- fz2 (frizzled 2)
- gcm (glial cells missing)
- Gli (Gliotactin)
- grh (grainy head)
- grn (grain)
- hbs (hibris)
- heph (hephaestus)
- hid (head involution defective)
- hth (homothorax)
- Inx2 (Innexin 2)
- Inx3 (Innexin 3)
- jing (jing)
- kn (knot)
- knk (knickkopf)
- Lrt (Leucine-rich tendon-specific protein)
- mid (midline)
- mirr (mirror)
- nkd (naked cuticle)
- nmo (nemo)
- noc (no ocelli)
- Nrg (Neuroglian)
- nub (nubbin)
- numb (numb)
- ogre (optic ganglion reduced)
- PKD (Protein Kinase D)
- Psi (P-element somatic inhibitor)
- pyr (pyramus)
- Rbfox1 (RNA-binding Fox protein 1)
- rg (rugose)
- rib (ribbon)
- Rtnl1 (Reticulon-like1)
- S (Star)
- salm (spalt major)
- salr (spalt-related)
- sano (serrano)
- sas (stranded at second)
- sdt (stardust)
- Sema2b (Semaphorin 2b)
- sgg (shaggy)
- shg (shotgun)
- sinu (sinuous)
- sn (singed)
- sog (short gastrulation)
- Sxl (Sex lethal)
- TBPH (TAR DNA-binding protein-43 homolog)
- ths (thisbe)
- tkv (thickveins)
- Toll-6 (Toll-6)
- trn (tartan)
- tup (tailup)
- uif (uninflatable)
- vari (varicose)
- vg (vestigial)
- wg (wingless)
- wit (wishful thinking)
- wnd (wallenda)
